GO term: acetyl-CoA synthetase activity
Species: Homo sapiens
Database: Gene Ontology annotations
Description: Catalysis of the reaction: acetate + ATP + CoA = acetyl-CoA + AMP + diphosphate.
Identifier: GO:0003987
Synonyms: acetate-CoA ligase activity; acetyl-coenzyme A synthetase activity
Parent terms: is a CoA-ligase activity
Aspect: molecular function
Evidence codes: EXP inferred from experiment; IBA biological aspect of ancestor; IDA direct assay; IEA electronic annotation; IMP mutant phenotype; ISS sequence or structural similarity; TAS traceable author statement

Genes annotated directly (4):
- ACSS3 (acyl-CoA synthetase short chain family member 3): enables, TAS; IEA; ISS
- ACSS2 (acyl-CoA synthetase short chain family member 2): enables, IDA PMID:10843999; IDA PMID:28003429; IMP PMID:28552616; IDA PMID:39561764; 3 more
- DIP2A (DIP2 acetate--CoA ligase A): enables, IEA; ISS
- ACSS1 (acyl-CoA synthetase short chain family member 1): enables, EXP PMID:16788062; IDA PMID:16788062; IEA; IBA
